Organism: Mus musculus
Source: miEAA, miRTarBase mature

microRNAs (1):
mmu-miR-3098-5p

microRNA set: Tmem254a
